Organism: Saccharomyces cerevisiae S288C
Source: Gene Ontology annotations
Aspect: biological process
Evidence codes: IBA biological aspect of ancestor; IEA electronic annotation; IMP mutant phenotype; RCA reviewed computational analysis

Genes annotated directly (5):
- CDS1 (phosphatidate cytidylyltransferase): involved in, IMP PMID:2832385; IBA; IEA; RCA
- GPT2 (bifunctional glycerol-3-phosphate/glycerone-phosphate O-acyltransferase GPT2): involved in, IEA
- SCT1 (bifunctional glycerol-3-phosphate/glycerone-phosphate O-acyltransferase SCT1): involved in, IEA
- SLC1 (1-acylglycerol-3-phosphate O-acyltransferase SLC1): involved in, IEA
- TAM41 (putative phosphatidate cytidylyltransferase): involved in, IBA; IEA

GO term: CDP-diacylglycerol biosynthetic process
The chemical reactions and pathways resulting in the formation of CDP-diacylglycerol, CDP-1,2-diacylglycerol, a substance composed of diacylglycerol in glycosidic linkage with cytidine diphosphate.
Identifier: GO:0016024
Synonyms: CDP-diacylglycerol anabolism; CDP-diacylglycerol biosynthesis; CDP-diacylglycerol formation; CDP-diacylglycerol synthesis
Parent terms: is a CDP-diacylglycerol metabolic process; is a glycerophospholipid biosynthetic process
